GO term: peptide-methionine (R)-S-oxide reductase activity
Species: Pseudomonas aeruginosa PAO1
Database: Gene Ontology annotations
Description: Catalysis of the reaction: L-methionyl-[protein] + [thioredoxin]-disulfide + H2O = L-methionyl-(R)-S-oxide-[protein] + [thioredoxin]-dithiol.
Identifier: GO:0033743
Synonyms: protein-methionine-R-oxide reductase activity
Parent terms: is a oxidoreductase activity, acting on a sulfur group of donors, disulfide as acceptor; is a catalytic activity, acting on a protein
Aspect: molecular function
Evidence codes: IBA biological aspect of ancestor; IEA electronic annotation

Genes annotated directly (1):
- PA2827 (methionine sulfoxide reductase B): enables, IEA; IBA
